SIK2
Homo sapiens, Harmonizome dataset Pathway Commons Protein-Protein Interactions

salt-inducible kinase 2.  (NCBI Entrez Gene Database, 23235)

Link: http://www.ncbi.nlm.nih.gov/gene/23235
Set type: interacting protein
Association: protein-protein associations from low-throughput or high-throughput protein-protein interaction data
Measurement: association by data aggregation

Genes (675):
AAK1, ABCD3, ABL1, ABL2, ACACA, ACACB, ACOT8, ACOX1, ACOX3, ACTB, ACTL6A, ACTN4, ACVR1, ACVR1B, ACVR2B, ADAM28, ADCK1, ADK, AFF4, AGRN, AHNAK, AHRR, AIMP1, AIMP2, ALB,
ALDH3A2, ALDOA, ALPK3, ALYREF, ANAPC5, ANAPC7, ANP32A, ANXA1, ANXA2, AP2A1, AP2B1, AP2M1, APOB, APP, ARAF, ARFGEF2, ARG1, ASAH1, ATAD3B, ATF2, ATP2A2, ATP5F1A, ATP5F1B, ATP5F1C, ATXN2L,
AURKA, AURKB, AZI2, BAG2, BCAP31, BCR, BMP2K, BMPR1A, BRAF, BRD3, BRD4, BTK, C1QBP, C2CD5, CAB39, CAD, CALCOCO2, CALM1, CALR, CAMK1D, CAMK2B, CAMK2D, CAMK2G, CAMKK2, CAPRIN1,
CAPZA1, CAPZB, CAT, CAVIN1, CCNH, CCNT1, CCT2, CCT3, CCT4, CCT5, CCT6A, CCT7, CCT8, CDC42, CDC5L, CDCA4, CDK1, CDK12, CDK13, CDK2, CDK3, CDK5, CDK5R1, CDK7, CDK9,
CEP250, CETN3, CHLSN, CHMP2A, CKAP4, CLK1, CLTC, COL8A1, COPA, COPB1, COPB2, COPE, COQ8A, CRTC2, CSE1L, CSK, CSNK1A1, CSNK1D, CSNK1E, CSNK1G3, CSNK2A1, CSNK2A2, CSNK2B, DARS1, DAZAP1,
DCD, DCK, DCTPP1, DDB1, DDOST, DDR1, DDX17, DDX20, DDX21, DDX3X, DDX5, DDX6, DHX15, DHX9, DLAT, DLST, DNAJC10, DNAJC13, DOK1, DOK2, DSC1, DSG1, DSP, DST, DYNC1H1,
DYNC1I2, DYNC1LI1, DYNC1LI2, DYNLL1, DYRK1A, ECH1, ECPAS, EEA1, EEF1A1, EEF1A2, EEF1B2, EEF1D, EEF1G, EEF2, EFTUD2, EGFR, EIF2AK1, EIF2AK4, EIF3A, EIF3B, EIF3C, EIF3D, EIF3E, EIF3F, EIF3G,
EIF3H, EIF3I, EIF3J, EIF3L, EIF4G1, ELAVL1, ENO1, EPHA7, EPHB1, EPHB2, EPHB4, EPPK1, EPRS1, EWSR1, EXOSC10, EZR, FAM120A, FASN, FBXO22, FER, FGFR1, FLG2, FLII, FLNA, FLNB,
FRYL, FUS, FYN, G3BP1, GAK, GANAB, GAPDH, GAPVD1, GCN1, GEMIN4, GEMIN5, GFPT1, GNL3, GOLGA2, GOLGB1, GPRC5A, GRAMD1A, GRPEL1, GRWD1, GSK3A, GSK3B, GSN, GTF2I, GYS1, H1-1,
H1-4, H4C6, HACD3, HCFC1, HCFC2, HCK, HDAC1, HDAC5, HDAC6, HEBP1, HIPK1, HMGB1, HNRNPA1, HNRNPA2B1, HNRNPA3, HNRNPAB, HNRNPC, HNRNPD, HNRNPDL, HNRNPF, HNRNPH1, HNRNPK, HNRNPL, HNRNPM, HNRNPR,
HNRNPU, HNRNPUL1, HNRNPUL2, HRNR, HSD17B4, HSP90AA1, HSP90AB1, HSP90B1, HSPA1B, HSPA4, HSPA5, HSPA8, HSPA9, HSPB1, HSPD1, HSPH1, HTATSF1, IARS1, IDS, IGF2BP1, IGF2BP3, IKBKE, ILF2, ILF3, INPPL1,
IPO7, IQGAP1, IRS1, IRS4, ITGB4, JAK1, JAK2, JUN, JUP, KARS1, KIT, KLB, KPNB1, KRT1, KRT10, KRT13, KRT14, KRT15, KRT16, KRT17, KRT18, KRT19, KRT2, KRT31, KRT32,
KRT33B, KRT4, KRT5, KRT6A, KRT6B, KRT7, KRT73, KRT77, KRT78, KRT8, KRT80, KRT81, KRT85, KRT9, KTN1, LAMB2, LARP1, LARP4B, LARS1, LGALS3BP, LIMA1, LIMK1, LIMK2, LMNA, LSM12,
LSM14A, LYN, LYZ, MAP1B, MAP2K2, MAP3K11, MAP3K2, MAP3K3, MAP3K4, MAP4K2, MAP4K5, MAP7, MAPK1, MAPK10, MAPK14, MAPK3, MAPK6, MAPK8, MAPK9, MARK1, MARK2, MARK3, MARK4, MARS1, MATR3,
MCCC1, MCCC2, MCM5, MDN1, MELK, MET, MKI67, MLEC, MLLT1, MNAT1, MRE11, MRPL12, MRPS27, MSH6, MTOR, MTREX, MVP, MYBBP1A, MYH9, MYL6, NAP1L1, NAT10, NCK2, NEK11, NEK9,
NIP7, NLK, NME2, NONO, NOP2, NPM1, NQO2, NSUN2, NTRK1, NUAK1, NUCLEOLIN, NUFIP2, NUMA1, OGT, PABPC1, PABPC4, PAK4, PC, PCCA, PCCB, PCMT1, PDE4A, PDHA1, PDHB, PDIA4,
PDPK1, PFKP, PHB1, PIGK, PIM1, PIP4K2C, PKM, PKMYT1, PKN1, PKN2, PKN3, PLEC, PLK4, POLR1A, POLR1C, PPIA, PPL, PPP2CA, PPP2CB, PPP2R1A, PPP2R1B, PPP2R2A, PPP2R2B, PPP4C, PRDX1,
PRDX3, PRDX4, PRKAA1, PRKAA2, PRKAB1, PRKAB2, PRKACA, PRKAG1, PRKAG2, PRKCA, PRKCB, PRKCD, PRKCQ, PRKCSH, PRKD2, PRKDC, PRMT1, PRPF19, PRPF4, PRPF40A, PRPF6, PRPF8, PRSS1, PSD4, PSMA2,
PSMA4, PSMA6, PSMA7, PSMB1, PSMB4, PSMC1, PSMC2, PSMC3, PSMC4, PSMC5, PSMC6, PSMD1, PSMD11, PSMD12, PSMD13, PSMD2, PSMD3, PSMD4, PTBP1, PTK2, PTK2B, PTPN18, PUF60, QARS, R3HCC1,
RACK1, RAD50, RAN, RANBP2, RANGAP1, RARS1, RBBP7, RBM25, RBM7, RBMX, RBMXL1, RECQL4, RIPK2, RPL10, RPL10A, RPL11, RPL12, RPL13, RPL13A, RPL14, RPL15, RPL17, RPL18, RPL18A, RPL19,
RPL21, RPL22, RPL23, RPL23A, RPL24, RPL27, RPL27A, RPL3, RPL30, RPL31, RPL35A, RPL37A, RPL4, RPL5, RPL6, RPL7, RPL7A, RPL8, RPLP0, RPLP1, RPLP2, RPN1, RPN2, RPS10, RPS11,
RPS12, RPS13, RPS14, RPS15A, RPS16, RPS18, RPS19, RPS2, RPS20, RPS21, RPS23, RPS24, RPS25, RPS26, RPS27, RPS27L, RPS28, RPS29, RPS3, RPS3A, RPS4X, RPS5, RPS6, RPS6KA1, RPS6KA2,
RPS6KA3, RPS6KA4, RPS6KA6, RPS7, RPS8, RPS9, RPSA, RRBP1, RUVBL1, RUVBL2, S100A7, S100A8, S100A9, SACK1A, SACK1H, SEC16A, SERBP1, SERPINB12, SERTAD4, SF3A1, SF3B1, SF3B2, SF3B3, SF3B4, SFPQ,
SGO2, SGPL1, SHC1, SIK3, SKA1, SKA2, SKA3, SLK, SMARCA4, SMC2, SMC4, SNRNP200, SNRNP40, SNRPA1, SNRPB2, SNRPD2, SNRPD3, SNRPE, SPEG, SPR, SPTAN1, SPTBN1, SQSTM1, SRC, SRP14,
SRP9, SRPK1, SRRM2, SSB, STAU1, STK10, STK11, STK16, STK3, STK33, STK4, STRADA, STRADB, STRAP, SUB1, SUGP2, SURF4, SYK, SYNCRIP, TANK, TAOK1, TAOK3, TBK1, TBKBP1, TCP1,
TEC, TESK2, TFG, TGFBR1, TGM3, THOC2, TMED10, TMED2, TMED9, TMEM94, TMPO, TMX1, TNFRSF14, TNIK, TNK1, TNK2, TNPO1, TP53BP1, TPR, TRIM28, TTN, TUBA1B, TUBA1C, TUBA4A, TUBB,
TUBB3, TUBB4B, TUFM, TYK2, UBA52, UBC, ULK3, UPF1, UTRN, VCP, VIM, WEE1, XPO1, XRCC6, XRN2, YBEY, YBX1, YES1, YWHAE, YWHAG, YWHAQ, YWHAZ, ZC3HAV1, ZCCHC8, ZNF326
